Organism: Caenorhabditis elegans
Source: WormEnrichr library Coexpression Predicted GO Biological Process 2018
Set type: genes predicted for the term from their co-expression with genes already linked to it

Genes (169):
pat-12 unc-13 snt-4 tax-6 ceh-18 ZC190.4 F43B10.1 ckr-2 apl-1 svh-2 tag-180 aex-3 sol-1 kgb-1 lin-2 sem-4 F21D12.3 rfip-1 gar-2 eat-16 unc-47 eff-1 rcan-1 dat-1 cal-5
atgp-1 rei-2 unc-36 mca-2 ccb-1 svh-5 flp-16 hlh-11 kin-1 clip-1 lev-1 ist-1 egl-19 tni-1 unc-83 Y67D8C.9 cdk-14 dsh-1 unc-7 abts-3 che-12 pdfr-1 cpna-5 exc-5 rbf-1
hif-1 unc-104 cca-1 iff-2 ras-1 tnt-4 gar-3 soc-2 kcc-2 egl-15 ace-1 frm-3 unc-82 rtkn-1 unc-80 tpa-1 rga-6 plc-1 saeg-1 fos-1 aat-5 ncx-4 tag-343 uig-1 let-756
camt-1 dlk-1 fkh-9 kin-36 pde-4 dop-5 snt-1 zak-1 unc-64 ckk-1 vab-9 gsa-1 bug-1 elt-3 marc-5 lin-18 fbxl-1 egl-30 gldi-7 ptb-1 twk-13 gpa-17 unc-17 tni-4 flp-18
unc-9 asd-2 unc-14 slo-1 tnc-2 nlg-1 twk-8 pde-1 syd-1 twk-43 jnk-1 acy-3 mef-2 nac-3 his-71 jph-1 unc-73 unc-41 mec-1 Y42A5A.1 nhr-31 gbb-1 F10E7.9 ipp-5 avr-14
ric-3 exc-7 vab-3 sng-1 unc-10 dep-1 tbc-16 nhx-5 kin-2 dyc-1 glc-4 egl-44 mab-31 twk-18 efn-2 ins-1 unc-43 mlk-1 mec-2 lgc-50 trp-1 dop-3 kin-29 unc-103 acy-1
klu-1 unc-49 sad-1 lgc-39 tmc-1 gpa-7 glr-5 ptl-1 set-30 hlh-30 gpcp-1 tom-1 madd-4 rgs-1 unc-96 egl-8 snf-11 rpl-11.2 feh-1

Set: cellular response to BMP stimulus (GO:0071773)
